GO term: synaptic vesicle uncoating
Species: Danio rerio
Database: Gene Ontology annotations
Description: The removal of the protein coat on a synaptic vesicle following the pinching step at the end of budding from the presynaptic membrane.
Identifier: GO:0016191
Synonyms: synaptic vesicle coat depolymerization; synaptic vesicle coat protein depolymerization
Parent terms: is a clathrin coat disassembly; part of synaptic vesicle endocytosis
Aspect: biological process
Evidence codes: IBA biological aspect of ancestor

Genes annotated directly (1):
- dnajc6 (DnaJ heat shock protein family (Hsp40) member C6): involved in, IBA
